Organism: Homo sapiens
Source: Enrichr library BioPlanet 2019
Set type: genes taking part in a curated pathway
Resource: https://tripod.nih.gov/bioplanet/

Genes (128):
ADCY1, ADCY2, ADCY3, ADCY4, ADCY5, ADCY6, ADCY7, ADCY8, ADCY9, AKT1, AKT1S1, AKT2, AKT3, BAD, BCR, BRAF, CALM1, CAMK4, CASP9, CBL, CDK1, CDKN1A, CDKN1B, CEP43, CHUK,
CNTRL, CPSF6, CREB1, CUX1, FGF1, FGF10, FGF16, FGF17, FGF18, FGF19, FGF2, FGF20, FGF22, FGF23, FGF3, FGF4, FGF5, FGF6, FGF7, FGF8, FGF9, FGFR1, FGFR1OP2, FGFR2, FGFR3,
FGFR4, FOXO1, FOXO3, FOXO4, FRS2, FRS3, GAB1, GAB2, GRB2, GRK2, GSK3A, GSK3B, HRAS, IL17RD, ITPR1, ITPR2, ITPR3, KL, KLB, KRAS, LRRFIP1, MAP2K1, MAP2K2, MAPK1, MAPK3,
MAPKAP1, MDM2, MKNK1, MLST8, MTOR, MYO18A, NR4A1, NRAS, PDE1A, PDE1B, PDE1C, PDPK1, PHLPP1, PIK3CA, PIK3R1, PLCG1, PPP2CA, PPP2CB, PPP2R1A, PRKACA, PRKACB, PRKACG, PRKAR1A, PRKAR1B, PRKAR2A,
PRKAR2B, PRKCA, PRKCD, PRKCE, PRKCG, PTEN, PTPN11, RAF1, RICTOR, RPS27A, RPS6KB2, SHC1, SOS1, SPRY2, SRC, STAT1, STAT3, STAT5A, STAT5B, THEM4, TRIB3, TRIM24, TSC2, UBA52, UBB,
UBC, YWHAB, ZMYM2

Set: Signaling by FGFR in disease
